DESOXYCORTICOSTERONE PIVALATE
Homo sapiens, Probes & Drugs

Targets (4):
- NR1I2 (nuclear receptor subfamily 1 group I member 2): biochemical pActivity 4.55
- NR3C1 (nuclear receptor subfamily 3 group C member 1): biochemical pActivity 6.39
- NR3C2 (nuclear receptor subfamily 3 group C member 2): agonist; drug target
- PGR (progesterone receptor): biochemical pActivity 6.67
